Organism: Homo sapiens
Source: Harmonizome dataset CTD Gene-Chemical Interactions
Set type: chemical
Association: gene-chemical associations by manual literature curation
Measurement: association by literature curation

Genes (75):
PPARG, CREB1, CXCL8, CYP2A6, MAPK3, IFNG, ME1, POU5F1, CYP2E1, SYN1, ABCG2, CRH, S100B, PPARD, DNMT3A, SYP, MAPT, CBX7, PPARA, POMC, TEK, GRIN2B, MAPK1, CBX4, CYP2C8,
TJP1, CAT, CYP3A4, CASP3, ABCC4, NANOG, NCAM1, ESR1, RELA, BDNF, FLT1, SLC25A3, CHAT, HMGCR, BCL2, CYP2D6, IL10, SOX2, ACOX1, TP53, ABCB1, TNF, UCP3, CYP2C19, IL1B,
CYP2B6, CYP1A2, CLDN11, ATP5F1E, BAX, CAMK2A, CYP2C9, HSD17B3, THRA, IL6, IL2, OCLN, ATP2B2, ABCC1, FLT4, EZH2, TPO, GJA1, GFAP, CASP9, GSR, IL4, EGFR, GAP43, HSD11B1

Gene list: perfluorooctane sulfonic acid
Link: http://ctdbase.org/detail.go?type=chem&acc=C076994
